muscle cell of ventral acute muscle 3
Drosophila melanogaster, FlyBase phenotype annotations (phenotypic class, or the anatomical structure affected)

Any muscle cell (FBbt:00005074) that is part of some ventral acute muscle 3 (FBbt:00058426).

Identifier: FBbt:00000597
Synonyms: muscle cell of A1-7 ventral acute muscle 3; muscle cell of abdominal ventral acute muscle 3; muscle cell of muscle 29; muscle cell of muscle 29 - ventral external oblique; muscle cell of ventral superficial 1; VA3 cell
Parent terms: is a A1-7 ventral acute muscle cell; part of ventral acute muscle 3
Child terms with annotated genes: muscle cell of abdominal 1 ventral acute muscle 3 (3); muscle cell of abdominal 2 ventral acute muscle 3 (4); muscle cell of abdominal 3 ventral acute muscle 3 (4); muscle cell of abdominal 4 ventral acute muscle 3 (4); muscle cell of abdominal 5 ventral acute muscle 3 (4); muscle cell of abdominal 6 ventral acute muscle 3 (4); muscle cell of abdominal 7 ventral acute muscle 3 (4)

Genes whose perturbation gives this phenotype (4):
- zip (zipper): zip<2> PMID:11784030
- Git (G protein-coupled receptor kinase interacting ArfGAP): Git<ex21C> PMID:18996366
- slou (slouch): slou<286> PMID:10498687
- Pak (p21-activated kinase): Pak<20> (germline clone) PMID:18996366

Further genes annotated to more specific terms (4):
- ap (apterous)
- Dr (Drop)
- LanA (Laminin A)
- numb (numb)
